GO term: regulation of B cell receptor signaling pathway
Species: Xenopus tropicalis
Database: Gene Ontology annotations
Description: Any process that modulates the frequency, rate or extent of signaling pathways initiated by the cross-linking of an antigen receptor on a B cell.
Identifier: GO:0050855
Synonyms: regulation of B cell receptor signalling pathway; regulation of B lymphocyte receptor signaling pathway; regulation of B lymphocyte receptor signalling pathway; regulation of B-cell receptor signaling pathway; regulation of B-cell receptor signalling pathway; regulation of B-lymphocyte receptor signaling pathway
Parent terms: is a regulation of antigen receptor-mediated signaling pathway
Regulates: regulates B cell receptor signaling pathway
Child terms with annotated genes: negative regulation of B cell receptor signaling pathway (1); positive regulation of B cell receptor signaling pathway (2)
Aspect: biological process
Evidence codes: IBA biological aspect of ancestor

Genes annotated directly (1):
- lyn (LYN proto-oncogene, Src family tyrosine kinase): involved in, IBA

Further genes annotated to more specific terms (3):
- stap1 (signal transducing adaptor family member 1)
- XB5720005 (provisional ortholog of NFAT activating protein with ITAM motif 1)
- cd22 (CD22 molecule)
